# Edema

Organism: Homo sapiens
Source: miEAA, miRWalk Diseases mature

microRNAs (1):
- hsa-miR-320a-3p
